# Herpetic Acute Necrotizing Encephalitis

Organism: Homo sapiens
Source: DisGeNET, curated associations
Class: Disease or Syndrome

Associated genes (5):
- IRF3 (interferon regulatory factor 3): score 0.30; CTD; 0 papers
- TLR3 (toll like receptor 3): score 0.30; CTD; 0 papers
- TRAF3 (TNF receptor associated factor 3): score 0.30; CTD; 0 papers
- UNC93B1 (unc-93B1 regulator of TLR signaling): score 0.30; CTD; 0 papers
- TICAM1 (TIR domain containing adaptor molecule 1): score 0.30; CTD; 0 papers

UMLS: C0001338
